Organism: Mus musculus
Source: CellMarker 2.0
Tissue: White adipose tissue
Condition: normal

Marker genes (1):
- Retn (resistin): experiment (PMID 31573981)

Cell type: Adipose-derived stem cell, White adipose tissue
Papers: Low- and high-thermogenic brown adipocyte subpopulations coexist in murine adipose tissue. The Journal of clinical investigation 2019 (PMID 31573981)
